neural crest cell fate commitment (GO:0014034)
Homo sapiens, miEAA, GO Annotations indirect mature

microRNAs (1):
- hsa-miR-9-5p
